Gene list: Inflammatory Joint Disease
Species: Homo sapiens
Database: Harmonizome dataset DisGeNET Gene-Disease Associations
Link: https://www.disgenet.org/browser/0/1/0/C0683381
Set type: disease
Association: gene-disease associations curated from genetic association studies
Measurement: genetic association by data aggregation from genome-wide association and other genetic association studies

Genes (32):
- ADAM15 (ADAM metallopeptidase domain 15)
- ADORA2A (adenosine A2a receptor)
- ANG (angiogenin)
- APOB (apolipoprotein B)
- BAX (BCL2 associated X, apoptosis regulator)
- BCL2 (BCL2 apoptosis regulator)
- CCL2 (C-C motif chemokine ligand 2)
- CD38 (CD38 molecule)
- CRH (corticotropin releasing hormone)
- CSF3R (colony stimulating factor 3 receptor)
- CXCL8 (C-X-C motif chemokine ligand 8)
- F2 (coagulation factor II, thrombin)
- HLA-B (major histocompatibility complex, class I, B)
- IL1A (interleukin 1 alpha)
- IL1B (interleukin 1 beta)
- IL2 (interleukin 2)
- IL33 (interleukin 33)
- IL6 (interleukin 6)
- LACC1 (laccase domain multifunctional purine nucleosidase 1)
- MMP12 (matrix metallopeptidase 12)
- NR4A2 (nuclear receptor subfamily 4 group A member 2)
- OSM (oncostatin M)
- PRG4 (proteoglycan 4)
- RELB (RELB proto-oncogene, NF-kB subunit)
- RNASE1 (ribonuclease A family member 1, pancreatic)
- RPS19 (ribosomal protein S19)
- SOCS3 (suppressor of cytokine signaling 3)
- SPR (sepiapterin reductase)
- THBS1 (thrombospondin 1)
- TNF (tumor necrosis factor)
- TNFRSF25 (TNF receptor superfamily member 25)
- TNFSF15 (TNF superfamily member 15)
